double-stranded DNA 5'-3' DNA exonuclease activity
Macaca mulatta, Gene Ontology annotations

Catalysis of the sequential cleavage of mononucleotides from a free 5' terminus of a double-stranded DNA molecule.

Identifier: GO:0051908
Synonyms: double-stranded DNA 5'-3' exodeoxyribonuclease activity
Parent terms: is a double-stranded DNA exodeoxyribonuclease activity; is a 5'-3' DNA exonuclease activity
Aspect: molecular function
Evidence codes: IEA electronic annotation

Genes annotated directly (1):
- EXO1 (exonuclease 1): enables, IEA
